microRNA set: alpha-galactosidase activity (GO:0004557)
Species: Mus musculus
Database: miEAA, GO Annotations indirect mature

microRNAs (26):
mmu-miR-592-5p mmu-miR-706 mmu-miR-665-3p mmu-miR-878-3p mmu-miR-764-3p mmu-miR-1843a-5p mmu-miR-3057-5p mmu-miR-7a-5p mmu-miR-193a-3p mmu-miR-688 mmu-miR-453 mmu-miR-5103 mmu-miR-129-1-3p mmu-miR-669n mmu-miR-3064-5p mmu-miR-546 mmu-miR-3066-5p mmu-miR-129-2-3p mmu-miR-1896 mmu-miR-871-5p mmu-miR-3470a mmu-miR-7b-5p mmu-miR-1843b-5p mmu-miR-193b-3p mmu-miR-434-3p
mmu-miR-3085-3p
